prenyltransferase activity
Aspergillus nidulans FGSC A4, Gene Ontology annotations

Catalysis of the transfer of a prenyl group from one compound (donor) to another (acceptor).

Identifier: GO:0004659
Parent terms: is a transferase activity, transferring alkyl or aryl (other than methyl) groups
Child terms with annotated genes: protein prenyltransferase activity (6); 4-hydroxybenzoate polyprenyltransferase activity (2); protoheme IX farnesyltransferase activity (1); squalene synthase [NAD(P)H] activity (1); flavin prenyltransferase activity (3); prenyl diphosphate synthase activity (10)
Aspect: molecular function
Evidence codes: IBA biological aspect of ancestor; IDA direct assay; IEA electronic annotation; IMP mutant phenotype

Genes annotated directly (3):
- ANIA_10340 (trans-hexaprenyltranstransferase): enables, IBA; IEA
- tdiB: enables, IDA PMID:18029206; IBA
- xptA: enables, IMP PMID:21351751; IBA

Genes annotated directly: enables, IEA (9):
erg20, ANIA_02407, ANIA_00654, ANIA_06810, ramB, ANIA_01981, ANIA_08143, ANIA_02611, ANIA_01592

Genes annotated directly: enables, IBA (5):
nptA, xptB, asqH2, ANIA_11194, ANIA_10289

Further genes annotated to more specific terms (13):
- ANIA_02002 (protein farnesyltransferase ram1)
- ANIA_03228 (4-hydroxybenzoate octaprenyltransferase pkfE)
- ANIA_03747 (Rab geranylgeranyltransferase BET2)
- ANIA_04341 (uncharacterized protein)
- ANIA_05600 (undecaprenyl diphosphate synthase family protein)
- ANIA_06091 (Zn(II)2Cys6 transcription factor)
- ANIA_08125 (putative C6 transcription factor)
- ANIA_08878 (ditrans,polycis-polyprenyl diphosphate synthase)
- ANIA_08918 (Zn(II)2Cys6 transcription factor)
- ausN
- cdc43 (protein geranylgeranyltransferase type I subunit CDC43)
- cox10 (protoheme IX farnesyltransferase)
- erg9 (bifunctional farnesyl-diphosphate farnesyltransferase/squalene synthase)
